Organism: Homo sapiens
Source: Harmonizome dataset GO Molecular Function Annotations 2023
Set type: molecular function
Association: gene-molecular function associations from curated gene annotations
Measurement: association by literature curation

Genes (33):
UBE2N UBE2G1 UBE2Z BIRC6 UBE2W UBE2T UBE2NL UBE2A UBE2B UBE2K UBE2D2 UBE2O UBE2H UBE2QL1 UBE2S UBE2L5 UBE2J1 UBE2D4 UBE2E2 UBE2Q1 UBE2L3 UBE2G2 UBE2D3 CDC34 UBE2E1
UBE2L6 UBE2D1 TAF1 UBE2Q2 UBE2J2 UBE2R2 UBE2C UBE2E3

Gene set: ubiquitin conjugating enzyme activity
Isoenergetic transfer of ubiquitin from one protein to another via the reaction X-ubiquitin + Y -> Y-ubiquitin + X, where both the X-ubiquitin and Y-ubiquitin linkages are thioester bonds between the C-terminal glycine of ubiquitin and a sulfhydryl side group of a cysteine residue. (Gene Ontology, GO_0061631)
Link: http://amigo.geneontology.org/amigo/term/GO:0061631
